# frontal sac

Organism: Drosophila melanogaster
Source: Alliance of Genome Resources curated wild-type expression

Genes expressed here (6):
- lbe (ladybird early): (embryonic stage 14, immunohistochemistry) PMID:14519845; (embryonic stage 15, immunohistochemistry) PMID:14519845; 1 more
- Kal1 (Kallmann syndrome 1): (embryonic stage 15, RNA in situ) PMID:15533820
- sli (slit): (embryonic stage 12, in situ reporter) PMID:7821222; (embryonic stage 10, in situ reporter) PMID:7821222; 4 more
- Ser (Serrate): (embryonic stage 15, in situ reporter) PMID:9716725; (embryonic stage 15, immunohistochemistry) PMID:9716725
- lab (labial): (embryonic stage, in situ reporter)
- Gp150 (Gp150): (embryonic stage 15, in situ reporter) PMID:12324943; (embryonic stage 16, in situ reporter) PMID:12324943

Identifier: FBbt:00015911
Parent terms: is a dorsal ectoderm derivative; is a multicellular structure; part of stage 15 embryo; part of late embryo
